# hair

Organism: Homo sapiens
Source: Harmonizome dataset TISSUES Text-mining Tissue Protein Expression Evidence Scores
Set type: tissue
Association: protein-tissue associations from automated text-mining of biomedical literature
Measurement: association by text-mining

1: A slender threadlike outgrowth of the epidermis of an animal; especially: one of the usually pigmented filaments that form the characteristic coat of a mammal. 2: The hairy covering of an animal or a body part; especially: the coating of hairs on a human head. (BRENDA Tissue and Enzyme Source Ontology, BTO_0001501)

Genes (1055):
NOTUM DSG4 SPINK5 NOTCH1 FSCN1 HOXC13 KRTAP11-1 KRT71 KRT86 FOXN1 LIPH TCHH SH3KBP1 KRT81 S100A3 ALDH2 SNHG28 VSIG8 CLEC2A LGALS4 SLC22A14 KRTAP5-5 WNT10B NUMB HVCN1
SOSTDC1 KRT17 FMR1 MRPS33 KRT83 RAB27A KRT25 MPLKIP TSPEAR LPAR6 IDS KRTDAP KRT28 RPL14 AHRR TGM3 FKBP14 ASB17 FOXQ1 FLG GPRC5D ENY2 KRT15 KRT31 ESD
USP9X KRT26 IVL SH3YL1 MARF1 KRT85 MYO5A KRT38 TRIM15 TRIM10 KRT16 MSX2 CNGA1 SH3GL2 LEF1 KRT74 ZDHHC21 TRIM26 KRT6B PLCD3 RPS21 FSCN3 FSCN2 DSG1 GPRC5C
VILL COL4A5 PGM1 STX17 NOG ARIH2 PELO SNRPE KRT2 SARS1 UNC50 FBXO17 PDSS1 IGLV3-19 TAF6 ALPP KRT72 AMELY RPTN AMELX CYP4F8 LBX2 NES GLIS1 DNAH14
DNAH12 PIK3C2G KRT6A TGFB2 CDSN FGF5 GTF2H5 APCDD1 MLPH KRT34 DSG3 FABP9 HRNR SRP54 BMP4 PLCD1 RPS13 PVALB MOB2 HSPA4 RPL21 CRISP1 DNAH5 TYR WRNIP1
F2 EDA2R CLRN1 COX5A RPL9 FZD6 HLA-DQA1 KRT33A TGM1 SHH CD2AP DR1 PDCD6IP RBBP7 CBL SHKBP1 IGF1 KHDRBS3 PADI3 KRT37 DNAH9 FTL FTH1 LIMA1 MNX1
CHMP4B GPRC5B FGF7 HPRT1 DNASE1L1 PIK3C2B SARNP DYNC1H1 SOX15 PNMA1 GSDMA ASB2 DLX3 BARX2 CALCA RICTOR GALK1 KRT1 ERCC2 TNN BMPR1A ADAMTS20 UNC119 DDC DTL
DEFB4A FLII LORICRIN CTDSPL SDC1 ALDH3A1 XG DBF4 TEX101 SOX21 SEMA4C KREMEN1 FOS MECOM SENP6 CIC RHEB DLEC1 HMGN1 BAG4 KIFBP OR10A4 KLF10 TRPV1 VPS35
GALT REG1B FGA UBQLN1 CYP4A22 CHDH PTCH1 NPS PKP3 SARDH SLC29A3 HNF4A PRSS12 ID4 NDUFA9 KIF4A SSH1 RBM4 ADH1B NUF2 NXF1 SGPL1 TCOF1 WDR1 EIF1
TOR1A ITSN1 GPRC5A THUMPD1 U2AF2 ST14 RPS2 KLK7 GLB1 CPA2 MYO7A CRIP1 CDKN3 TOMM20 BNC1 LYST DEFB1 GATA3 TGFB1 SMARCE1 NOC2L EGFR SCNN1D AFF2 NUTF2
TH TP63 ZFP42 SCN10A FGFR2 LHX2 CD34 SYNJ1 RPS3 PLCH2 DLL1 LEFTY1 HMGN2 BLOC1S4 CSE1L FGF10 HNRNPL DYNLL1 ATN1 DGKZ EGFL6 MSH4 BAMBI RPS14 NPAS4
VCAN SYVN1 APOD GAP43 CHRM4 TYRP1 CD200 SPTLC2 MIR19A ID3 NPY CST4 HADH PTPRG HOXB6 INCENP HIP1 NPNT CD109 KRT14 SDF4 UTF1 PDHA1 G6PD AARS1
DEFB103A SERPINE2 SRY PCNA CSN1S1 SGK3 BMAL1 ALDH1A3 RPL5 TMOD4 LBX1 RALGDS TRPS1 USH1C ALPG SYP ALPL LGR5 SRC FZD10 FGF2 UNC5C VWF PFN4 STIM2
RPGRIP1L PHLDA1 PADI2 ASPSCR1 F3 KIF1B SPX LRIG1 CXXC5 LGR6 CTSL APRT PKP1 GNB3 SOX18 PTHLH RAP2B RAB1B TNC TBX18 SAR1A SH2D3A STS LTBP3 ARF3
DHRS2 BHLHE22 HOXD11 ANK1 L1CAM YARS1 ALB DEFB103B YWHAQ RPGR LDB1 SEMA3C JUP ATP5PF HBA2 STK38 CYP4A11 MDH2 LTBP2 HSP90AA1 HOXC8 PNMA2 GLI1 KRT10 KRT35
KRT75 MED1 KRT19 DKK3 FGF18 SCEL KRT27 FST S100A6 DKK4 ITGA6 DSG2 SOX9 RBPJ TGFBR2 CASP14 EDARADD KRT20 MITF KRT8 KRT5 SMO DSC3 DSC2 VDR
POFUT1 DCT NGF LPP KRT32 GJB3 KRT73 KRTAP19-3 KRT12 WNT16 GAS1 SPRR1B PLEKHM3 NFATC1 TAC1 TFRC SIN3A S100A2 AR FLCN MPZL3 DSC1 KRT40 WNT7A FZD3
GALR3 AMIGO2 SPINK6 ILK CDH1 BMP5 GLI2 NGFR MC1R FGF1 FN1 PRLR SPINT1 KRT39 DIO2 TGFB3 PLET1 WIF1 CTSV SPRR3 KRT4 PHAX ODC1 RUNX1 HOXB4
FZD5 KRT7 HOXC12 WNT7B HDAC2 HSD17B1P1 FOXE1 S100A7 PKNOX2 NANOG DKK1 DES MCAM RIPK1 S100A4 KITLG HOXA4 WNT3A KLK12 BDNF MYC NTF3 KLK6 NECTIN1 MVB12A
LRP6 SOX2 FGFR1 SEPTIN4 CYTIP CALB2 TP53 BCAP31 DVL2 BMP8A CDH3 FBN1 TRPV3 COL7A1 RSPO1 CCL27 FGF22 PROCR CD24 BCL2 SOX10 CRABP2 KLF4 RNASE7 NTF4
POP4 FGF13 TLE5 KRT76 CRYM PINX1 FUS HOXB13 ABCE1 LDLRAD4 IKBKG KRT33B LGALS1 PTGER4 BAX KRT3 FZD1 DHRS9 TGFBR1 FNIP1 TMA7 KRTAP3-2 LGALS3 CTNNB1 PKP2
CST6 PDLIM2 STOM UTRN MIF DNTT USP53 KIT CASK KRT79 LGMN APBB1 GJA1 FNIP2 PDPN KRT78 EFNA3 ZMPSTE24 MED4 JAG1 NBPF1 LCE5A POMC TNFRSF19 CASP4
MAFB SMARCA4 MC2R PADI1 EDAR LGR4 SERTAD4 SRD5A2 S100A1 B4GALNT2 MGRN1 HOXB7 PMEL SKIDA1 CD4 BIN1 KRT36 FOXP2 CD44 TMSB4X MC4R SH3D19 RB1 HOXA9 DMD
HDAC1 FGF6 HPSE TACR1 PGGT1B GALR2 JAG2 ADSL YAP1 NID1 ECM1 RDH11 KRTAP1-1 SLC24A5 SCUBE3 ACVR1B WNT5A ALDH1A2 HRAS PTCH2 IL1A PDGFRA EDN2 MSX1 KLK13
KRT80 MBTPS2 KRT84 LOX FAM120A ICAM1 AMT ITGB1 MEIS2 KLK14 KRT6C IFRD2 COL22A1 MC5R CCND1 ABO LAMA2 PTOV1 IL1B REG1A NSUN2 ESR1 ARSH FREM1 P2RY2
ESR2 TCHHL1 IFT122 PGM3 USH2A DSP GLI3 CAPN12 PAX3 MAP3K13 KERA MRPL3 SMAD2 FGFR4 MYSM1 SHBG MLANA ASIP AKT1 NCOR1 CYLD EPM2AIP1 MMP2 CRH TNF
CRHR1 STAT3 FLNA HAUS3 LAMB2 PIP COL17A1 SPRR2D TCEA1 FUZ GAA BMP8B ZNF185 ELF5 SAT1 CDCA4 PRKCH FBLN7 SMAD4 HLA-C OTX1 GDF5 ATP2A2 CELSR1 CDKN1A
ALDH5A1 S1PR5 SFXN1 HLA-B IGLL5 DEF6 FRAS1 ZNF12 SLC1A6 BCL11B FASLG CDKN2A BMP7 NOM1 MAP3K12 AIG1 ARHGAP1 SOX13 NFYA INSC PTH ENO2 NOS1 IHH IKZF4
NRG3 HOXD13 CRNN STX2 EZH1 SULT1A2 CLEC3B PAFAH1B1 AIRE INS RAC3 LRP5 RAC1 CYP27B1 WNT10A SLC17A8 PHEX FMO3 FBLN1 BMP2 TNR GAD1 PKIG MDH1 KRT23
POU4F1 FABP7 ATXN2 P4HTM TUSC2 FARP2 GDF6 PSPH PFN2 FREM3 CMTM3 PALD1 SFN PRP4K FLT3 ULBP3 EDN3 KAZN PFN1 TOM1L1 SIAH1 GREM2 PTEN TLK1 JPT1
MKI67 CASQ1 CLK3 FBL ALAS1 CASQ2 PIK3C3 OCA2 THY1 ACP3 OVOL1 GLO1 TAB2 GPM6B DCN HLA-DQA2 ALX4 RIMS3 CASP3 CLDN18 RAB8A NRTN UNC5B APOC1 CUX1
AXIN2 SIK1 ALOX15B STK4 HAND1 SPRY4 SCX FGFR3 FGF20 MEIS1 TAF4 FLRT2 PKDREJ KLK5 SLITRK1 SPPL2C PROM1 DCX MAP4K5 PCDH19 LST1 PRKD3 MSRA CHD4 PLK4
VANGL2 SLC25A3 PSMA7 PITRM1 CLTC CNTNAP1 KRT77 KCNRG SRD5A1 PTPN22 ATRN CXCL14 TMEFF1 MSRB3 ABCA5 RAE1 HOXD9 KRT18 TRIM25 CSTA HSD3B1 LOXL2 ALDH3A2 SLC26A2 TPRG1L
GPR87 GNA12 NRCAM CLDN6 HMBS MST1 ADAM12 TMC8 ASIC2 LAMA5 LGALS7B TBX5 ADRB3 CAV1 KRT9 AGR2 EBAG9 HMCN1 ELOVL3 DDB2 GFAP YWHAE DKK2 HSPB8 PTGS1
IGFBP3 SYNJ2BP FOXK2 GRHL1 FBLL1 IMPA1 GLA MAGEA4 PRSS8 PMP22 MIR211 RAB3A NR2E3 PAPOLB SMAD9 SYCN FGF4 CD68 PTGDR2 SMAD7 NEXN SLC45A2 KDM1B SCD MMP9
DAGLB MME TSG101 VEGFA CLCA2 KLK2 FNDC3B MSRB1 NECTIN4 TPI1 RHOA EHF KDM4C PPARD PCDH11Y FLRT3 CSPG4 CACNA1A EDA UCP3 MYH6 CFI MYOZ2 DHODH EPHB3
MBP SMAD5 WLS AGO2 PIK3CB PDCD4 DLG3 PRKAB1 PCDH11X TRHR DACT2 KLF5 SOCS2 BMP1 CD8B THBS1 RHCE PRL BCAM EPHA4 MXD3 MTOR KDM4A GRIK1 CKS1B
HEXA HNRNPDL DHCR24 EXTL3 MMP7 ANOS1 P2RX1 PTGS2 GTF2H4 PAX9 CADM1 MYBPC1 IL1R2 BMP6 CD2 RARG TCF12 ADA FBLN5 BAK1 CLDN12 NR0B1 HOPX PPARG MSRB2
GDNF PES1 MARK2 IGFBP2 KLK4 ABAT P2RX3 CYP26B1 LIG1 TSR1 KLK1 HAS2 TFDP1 HNRNPC CAMP FGF9 PBX1 GLMN GC PSIP1 TXNRD2 GPC6 NR3C1 TSHB KLK11
PAX6 MS4A2 TRADD LONP1 PTK2B HOXC4 PC TJP2 PRSS30P FOXK1 TERT GJB4 TSC1 RNMT EHMT2 ACVR2A OTX2 SERPINB1 NOTCH2NLA DICER1 ID2 ATP6V0A2 SPAG9 CLDN1 CSN3
BCHE FREM2 REST NOTCH2 TRAF6 PYGO2 VPS4B CALB1 HRH4 NDUFB11 TFF3 CNR1 PRKDC CLDN7 RECQL5 PKP4 MT4 LEPR CAPN5 UCN TGM2 AFDN ALAD FZD4 AKAP13
B2M TRH ZNF410 CRHR2 MAPT KLHL21 SOD2 TFAP2A ARNT DAND5 MX1 MIR184 DDX19B GSTA2 HLA-DRB4 PEG10 HGFAC CDK2 SNAI2 TYRO3 HLA-DRB5 HGS CBLIF TSPO GSTA1
APOA2 DVL1 GPX2 GAN ADAM17
